Organism: Dictyostelium discoideum
Source: Gene Ontology annotations
Aspect: biological process
Evidence codes: IBA biological aspect of ancestor; IDA direct assay; IEA electronic annotation

Genes annotated directly (1):
- pfkA (hypothetical protein): involved in, IDA PMID:7813455; IEA; IBA

GO term: fructose 6-phosphate metabolic process
The chemical reactions and pathways involving fructose 6-phosphate, also known as F6P. The D-enantiomer is an important intermediate in glycolysis, gluconeogenesis, and fructose metabolism.
Identifier: GO:0006002
Synonyms: fructose 6-phosphate metabolism
Parent terms: is a organophosphate metabolic process; is a carbohydrate derivative metabolic process
